Phenotype: Absent palmar crease
Species: Homo sapiens
Database: Human Phenotype Ontology gene annotations
Description: The absence of the major creases of the palm (distal transverse crease, proximal transverse crease, or thenar crease).
Identifier: HP:0010489
Synonyms: Absence of the palmar creases; Absent palm lines; Aplasia of the palmar creases
Parent terms: is a Aplasia/Hypoplasia of the palmar creases

Genes with this phenotype in their diseases (15):
- DOK7 (docking protein 7): Fetal akinesia deformation sequence (ORPHA:994, very frequent)
- GLDN (gliomedin): Fetal akinesia deformation sequence (ORPHA:994, very frequent)
- KIF21A (kinesin family member 21A): Fetal akinesia deformation sequence (ORPHA:994, very frequent)
- MAGEL2 (MAGE family member L2): Fetal akinesia deformation sequence (ORPHA:994, very frequent)
- MUSK (muscle associated receptor tyrosine kinase): Fetal akinesia deformation sequence (ORPHA:994, very frequent)
- MYH3 (myosin heavy chain 3): Freeman-Sheldon syndrome (ORPHA:2053, occasional)
- MYOD1 (myogenic differentiation 1): Fetal akinesia deformation sequence (ORPHA:994, very frequent)
- NALCN (sodium leak channel, non-selective): Freeman-Sheldon syndrome (ORPHA:2053, occasional)
- NUP88 (nucleoporin 88): Fetal akinesia deformation sequence (ORPHA:994, very frequent)
- PIEZO2 (piezo type mechanosensitive ion channel component 2): Arthrogryposis-oculomotor limitation-electroretinal anomalies syndrome (ORPHA:1154, frequent)
- RAPSN (receptor associated protein of the synapse): Fetal akinesia deformation sequence (ORPHA:994, very frequent)
- RIPK4 (receptor interacting serine/threonine kinase 4): Bartsocas-Papas syndrome 1 (OMIM:263650, 3/3)
- SLC18A3 (solute carrier family 18 member A3): Fetal akinesia deformation sequence (ORPHA:994, very frequent)
- SLC39A13 (solute carrier family 39 member 13): SLC39A13-related spondylodysplastic Ehlers-Danlos syndrome (ORPHA:157965, frequent)
- TUBA1A (tubulin alpha 1a): Fetal akinesia deformation sequence (ORPHA:994, very frequent)
